mannosyl-oligosaccharide 1,2-alpha-mannosidase activity
Homo sapiens, Harmonizome dataset GO Molecular Function Annotations 2023

Catalysis of the hydrolysis of the terminal (1->2)-linked alpha-D-mannose residues in the oligo-mannose oligosaccharide Man(9)(GlcNAc)(2). (Gene Ontology, GO_0004571)

Link: http://amigo.geneontology.org/amigo/term/GO:0004571
Set type: molecular function
Association: gene-molecular function associations from curated gene annotations
Measurement: association by literature curation

Genes (7):
- MAN1C1 (mannosidase alpha class 1C member 1)
- EDEM3 (ER degradation enhancing alpha-mannosidase like protein 3)
- MAN1B1 (mannosidase alpha class 1B member 1)
- MAN1A1 (mannosidase alpha class 1A member 1)
- MAN1A2 (mannosidase alpha class 1A member 2)
- EDEM2 (ER degradation enhancing alpha-mannosidase like protein 2)
- EDEM1 (ER degradation enhancing alpha-mannosidase like protein 1)
